Nkx3-1 (NK3 homeobox 1) (part 3 of 3)
Mus musculus, TFLink, small- and large-scale evidence

Targets, continued:
Anapc13, Anapc10, Csrnp2, Homez, C3ar1, Nono, Zfp619, Extl3, Mybpc2, Ncoa4, Noc4l, Akr1b1, Vps53, Atp6v1d, Diablo, Acot13, Rab1b, Abca15, Mapkapk5, Gak, Srp9, Cltc, Tecpr2, Med8, Tafa3,
Fkbp9, Atxn1, Prdx6b, Uspl1, Xrcc6, Blmh, Pik3r1, Eeig1, Sh2b3, Ppp2r5b, Socs6, H2az1, Dot1l, Rb1cc1, Samsn1, Wnt5b, Rab11fip1, Cox5b, Srp72, Atp23, Rab21, Slc31a1, Ube3a, Atp13a1, Lrp8,
Naprt, Eif4a1, Wls, Socs5, Ltbp4, Camta1, Cyp4f40, Snrpe, Phf14, Stimate, Cox7a2l, Msh6, Zfp90, Slc13a4, Smox, Ctbp2, Shc1, Wdr12, Ikzf5, Lmln, Top3b, Mmachc, Scin, Sar1a, Sertad3,
Rnft1, Hycc1, Zfp472, Slc75a1, Hint1, Tmem184a, Eif4a3, Ints3, Hpdl, Vwa5a, Limk2, Dcbld2, Mtfr2, 4930469K13Rik, Atp5f1c, Kif16b, Mettl4, Prpf4, Gpr108, Rtca, Aadat, Arid3b, Nudcd2, Cox20, Fam24a,
Parg, Rxylt1, Ecd, Bltp1, Gjb1, Rps6ka2, Camk1d, Zfp623, Ddx47, Psd3, Strn3, Sar1b, Trappc2b, Dnaja3, Ccdc85a, Ppp6r1, Bcas3, Abitram, Ctsc, Epn3, Atp5mc3, Zdhhc5, Atrn, Lhfpl7, Trappc4,
Lrba, Dnase2a, Lmf2, Mtnr1a, Stra6, Prpf6, Ca7, Apba3, Slc35e4, Arl2bp, Hsp90aa1, Uggt1, Gar1, Upf1, Obsl1, Uqcc2, Zfp839, Rgmb, Carmil1, Pam, Cd164, Krtap10-33, Usp12, Txnl4b, Lpar6,
Mvb12a, Zfp112, Dido1, Scamp3, Hdgfl2, Fchsd1, Ripk2, Rpl19, Prdx1, Tmod3, Wdr37, Zfp821, Rab24, Mark1, Itpk1, Ift122, Dcaf5, Med6, Magoh, Arl4d, Bckdhb, Fcho2, Cyp2f2, Mthfd1, Gbp5,
Pih1d1, Dennd11, Lrig1, Zfp566, Elp3, Chuk, Lyrm4, Ino80d, Slc30a5, Prmt7, Scyl3, Kif20b, Mex3c, Ift172, Zbtb11, Lrrc75a, Snap47, Usp34, Pigt, Ubr5, Scamp5, Tpra1, Phldb3, Fam114a2, Slc26a6,
S100a10, Pde9a, Rsph3b, Mrpl41, Cutal, Mterf4, Extl1, Eif3c, Epn1, Pnlip, Pate9, Stt3a, Cntd1, Mis18bp1, Spr, Dcun1d4, Ddost, Nudt21, Samd15, Mif4gd, Psmb5, Ssh2, Slc7a4, Traf5, Ilkap,
Lmcd1, Ubl3, Atp6v1c1, Mllt3, Klhl20, Thoc6, Clptm1l, Gm2a, Ubxn7, Calr, Kiz, Ccdc127, Emsy, Sema3f, Med20, Ppwd1, Dym, Tfcp2, Atp1a2, Ltbr, Lurap1l, Tecrl, Edc4, Tk1, Eaf2,
Mcrs1, Slc2a1, Kif5b, Pheta2, Myo5a, Gnl2, Mertk, Cox6c, Fam229b, Lsg1, Srsf2, Ppp1r13b, Psmc6, Ssb, Ilf2, Aftph, Rubcn, Aen, Steap4, Ankib1, Smc4, Lyplal1, Fat1, Atg2b, Fgd3,
Pkig, Pmm2, Tmem106a, Itgav, Spata6l, Gm20521, Esyt2, Vps11, Kdm3b, Gpbp1, Rev3l, Cars2, Tshz2, Adk, Secisbp2l, Fhod1, Ap2a1, Ttc7, Elf3, Dnajc9, Clk2, Spink8, Por, Elmo1, Esyt3,
Rpl39, Gpatch3, Pwp1, Bola2, Tmem107, Vkorc1, Zfp335, Cisd2, Pitpna, Txnip, Fau, Pycr1, Dnajc1, Pcdhgc4, Dpp7, Dennd1a, Steap1, Tpr, Psmb7, H2ac15, Nkiras2, Tmem164, Psmd10, Myl4, Atp13a4,
Bax, Lrrc63, Pdss2, Rab40b, Mrfap1, Rad52, Crlf3, Gdf9, Ccdc77, Tmem161a, Pard3, Osbpl2, Zfp128, Ppp1r13l, Armcx5, Actr10, Tmed8, Stmn1, Fbxw11, Tbc1d5, Slc35c1, Smad2, Rnf7, Tbl3, Ccdc9,
Erbb2, Camkmt, Rorc, Poli, Ptpn21, Spa17, Stk35, Foxj2, Dera, Rps13, Zfp827, Nxf1, Ehd4, Atp5mg, Anapc2, Gmds, Ndufb4, Tor1aip2, Alkbh7, Svil, Ssh1, Nfyb, Heyl, Pdhb, Hcfc1r1,
Abhd14b, Ylpm1, Adam28, Focad, Usp22, Trit1, Edem2, Pygo2, Cnih1, Ferry3, Zfp395, Dmxl1, Ppargc1b, Tnfaip8l3, Ndufa10, Cyp51, Luc7l2, Gm26741, Ablim2, Slc25a35, Tph1, Garem1, Pigo, Cyp4b1, Slc26a8,
Surf1, Ndc80, Hgs, Art4, Tomm7, Ddx41, Echdc1, Mta2, Fxr1, Zbtb25, Ruvbl2, Tmem19, Ap1ar, D930048N14Rik, Abcb9, Lmbr1l, Tfcp2l1, Pinlyp, Irf2bp2, Ca9, Cnot10, Ifna4, Gmpr2, Apol7a, Lgi1,
Rc3h2, Ccdc6, Dus2, Hoxa7, Mlec, Fcf1, Aldh6a1, Prep, Duoxa1, Hnrnpa1, Mrps14, Taldo1, Scg2, Lyrm1, Shroom3, Hectd3, Mtr, Pepd, Rdh5, Cstdc6, Cdipt, Castor1, Susd1, Uso1, Crcp,
Mob4, Mgat4b, Zfp386, Cystm1, Actr2, Mr1, Mitd1, Mvd, Sardh, Arid2, Eny2, Herc3, Tpm3, Mtmr10, Vgll4, Spg7, Enho, Tfip11, Usp9x, Trrap, Arfgef2, Pts, Wdr83os, Rtel1, Tmem120b,
Gid4, Abca7, Snx21, Pi4k2a, Emg1, Bbs1, Vamp8, Ctdp1, Tmem135, Mccc2, Cpsf4, Use1, Katnbl1, Cep95, Abce1, Ccdc191, Agbl5, Tes, Wrap53, Slc16a4, Prkci, Urm1, Ccna2, Pde5a, Nacc1,
P2ry2, Gne, Ermap, Slc38a10, Atp13a2, Pgpep1, Dnase1l2, Lcp1, Snd1, Smim13, Klf3, Wdr3, Ccs, Gm10941, Cnot6, Smarca4, Lcorl, Nupr2, Kazn, Crtap, Arl6ip5, Znrf3, Tspan1, Zfp326, Abcb8,
Gnmt, Tshz1, Ramp1, Pip4p1, Chmp4b, Acbd4, Cox5a, Uchl5, Trim17, Hspa13, Plekhb2, Wdr53, Avpi1, Utp3, H2bc27, Dnajc10, Msmb, Tmem221, Casc3, Tmem259, Mbtd1, Tnpo1, Zdhhc14, Slc6a9, Hmgb2,
AW146154, Gpr155, Rrp8, Ccdc17, Ddx18, Sirt7, Npc2, Asap2, Radil, Snupn, Kifc5b, Med16, Sacs, Zfp429, Cldn12, Gm5444, Mmp15, Slco4c1, Kdm4c, Klhdc4, Map3k2, Ptges3l, Lamc2, Zdhhc24, Fzr1,
Hmgn2, Senp8, Clybl, Uxt, Cmtm8, C2cd4a, Srrm2, Ldlrap1, Ndufa2, Spata20, Hoxb6, Exo5, Wap, Tomm40, Tdrd9, Naa16, Pradc1, Tbc1d4, Tent5b, Ccser2, Ociad1, Nusap1, Hipk3, Ubr4, Brat1,
Bola3, Rpl7, Sbf1, Micu2, Taf1d, Nek1, Commd4, Lrif1, Garin4, Tom1l2, Hacl1, Znrf1, Rap2a, Rspry1, Rbpms, Cluh, Amt, Aldh3b1, Zbtb33, Mafg, Rassf7, Ghdc, D16Ertd472e, Sft2d1, Hsp90ab1,
Nrde2, Ckap2l, Abi1, Mre11a, Tnks2, D630039A03Rik, Kiaa0100, Cyb5r4, Krtap4-7, Klf4, Gnb5, Plin3, Cfap44, Safb2, Angel2, Tnfsf13, Ano10, Tulp2, Mief2, Hmgcl, Zfp459, Ccdc18, Gm11042, Cables1, Elac1,
Vcf2, Fdps, Flna, Oasl1, Zup1, Rpsa, Ptbp1, Dpm2, Arhgap32, Golga5, Clu, Mrps10, Pm20d2, Nop10, Mzt1, Acadl, Odad1, Sgk2, Cbarp, Mrto4, Tmem102, Lims1, Bub3, Phf3, Tns3,
Rnf181, Serinc3, Gabrb1, Megf9, Ar, C1rl, Man2c1, Atg13, Ccdc50, Ndufb6, Eif2b1, Trp53inp1, Irf2bp1, Zfp219, Rnf169, Etaa1, Iftap, Selplg, Ddc, Ppp2cb, Ankrd9, Lman1, Ogfrl1, Pafah1b2, Cct7,
Smg7, Fus, Pi4k2b, Cyb5a, Abca1, Hadh, Ces1e, Pnisr, Tmem248, Zfp655, Ptcd1, Pdxdc1, Gm26965, Cwc27, Eif3k, Usf3, Iqgap3, Nucb1, Ltn1, Scn1a, Fbp1, Shank2, Mrpl30, Llgl2, Cyhr1,
Nelfb, Rusf1, Tmem33, Cdc42, Eef1d, Cul3, Tbc1d15, Bdh1, Swsap1, Pcbp3, Lrr1, Washc2, Ccndbp1, Dusp1, Rasgef1c, Pbsn, Hs2st1, Ing2, Ska3, Tbc1d13, Usf1, Adcy9, Slc19a2, Thg1l, Tsga10,
Csrnp3, Wdr33, Insrr, Stat5b, Eci2, Prxl2c, Cxcr4, Nsun2, Tm2d3, Cyth3, Fam3b, Pomt1, Scrn2, Pcbp2, Dolk, Mib1, Tcf25, Arsk, Snrpb2, Rbm25, Atp13a5, Apod, Pik3c3, Sdf2, Ube2h,
Vcl, Gm10337, Cenpx, Iqgap1, Rnmt, Sfr1, Dnal1, Pkm, Sfxn5, Grn, Rhot2, Sigmar1, Copb1, Dedd, Hk1, Rps19, R3hdm1, Rab3d, Bcorl1, Cpne3, Mtcl1, Mrpl57, Ap1s1, 6430548M08Rik, Tmem62,
Scgb1c1, Rnf227, Sec16a, Ndufc1, Ino80b, Mt2, Aqp9, Recql4, Fam227a, Lrrc45, Lima1, Slx1b, Mapkbp1, Rsbn1l, Mcm8, Ttc32, Ccnt2, Sh2d3c, Rusc1, Rhbdl2, Fgd6, Lrrc8b, Hemk1, Or2l5, Prkar1a,
Ap4m1, Gm20390, Pcnt, H1f1, Rpl24, Tbx20, Gm20431, Pam16, Gata3os, Tab2, Mamdc4, Ggt1, Pwp2, Tha1, Pak1, Tti1, Arhgap31, Swt1, Gm21876, Pfdn5, Ankrd2, Efna1, Lmo7, Hdhd2, Vill,
Drosha, Dph3, Hnrnpc, Mak16, Usp33, Txndc9, Tom1l1, Fa2h, Dhcr7, Pdia4, Trappc12, Pus7l, Mgme1, Fam222b, Lmbrd1, Tab3, Abhd12b, Prpf39, Col28a1, Pip5k1b, Usf2, Rpl13, Rfc2, Osgin1, Mib2,
Tbcd, Aldh16a1, Lpcat2, Mpv17, Pxn, Ing4, Foxo4, Rab30, Il20rb, Zfhx2, Mrtfb, Alg13, Nfya, Gigyf2, Mrps17, Tgfa, A430033K04Rik, Prpf38a, Trappc9, Cenph, Csk, Pcdh1, Gsk3b, Vps37c, Dcn,
Alkbh4, Zfp637, Asnsd1, Col7a1, Orc5, Aacs, Pdlim5, Sec23a, Cited2, Cldn23, Ercc8, Vma12, Bbs2, Smim31, Ubxn10, Csnk2a1, Rsrc2, Pik3ip1, Fundc2b, Gm11175, Nsa2, Zfp707, Prkca, Cth, Pex1,
Spryd7, Ofcc1, Hmgcs1, Mto1, Sart1, Ift81, Kif11, Retreg2, Nr1h3, Blvrb, Tkt, Imp4, Slc39a3, Nuf2, Zfp575, Btaf1, Stard3nl, Tmem214, Gtf3c2, Foxn2, Lsm12, Tmprss11b, Mrps31, Npm1, Dars1,
Polr1d, Cpap, Adgrg1, Ppp4r4, Get4, Spag17, Gm6034, Psmb4, Phkb, Tbccd1, Gins3, Dock7, Selenoi, Akap10, Zfp790, Tcap, Hbp1, Gdi2, Nhlrc3, Tlcd2, Kat6a, Trmt5, Cab39, Rnd1, Hspbap1,
Gpt2, Smg1, Acin1, Atrip, Tomm20l, Nup62cl, Selenos, Nr2c2, Fem1a, Polr3k, Vpreb1a, Cep131, Mrpl1, Gmfb, Unc93b1, Tob2, Furin, Osgepl1, Nkd1, Iqsec1, Parp2, Cox7b, Stxbp6, Timm22, Recql,
Magix, Insr, Dmap1, Ift46, Zfp276, Tle6, Map1lc3a, H2ac22, Gm15557, Spef1, Xpo7, Shcbp1, Pim3, Amdhd1, Galc, Arl16, Myo1e, Seh1l, Slc35d2, A4galt, Dcaf1, Acsf2, Med26, Trp53i13, Uox,
Sin3b, Tsen15, C2cd5, Thap4, Dazap1, Arpc2, Cep19, Kpna7, Cpd, Zfp169, Arl6, Amer1, Ppp1r16a, Ahcyl1, Sf3b3, Tox4, Gns, Dpp8, Trdmt1, Apobec3, Cdv3, Nrep, Arrdc3, Slc15a4, Dffb,
Lyset, Cd46, Zfyve26, Ndufaf3, Gpd2, Smim10l1, Mob3a, Map2k2, Fam149b, Atad2b, Rabac1, Cfap251, Mrpl51, Dgkz, Irx2, Tlr3, Mrps22, Wdr43, Luc7l, Sfmbt1, Ddx49, Rpl15, Ints6, Rassf10, Alkal2,
Trappc2l, Kat6b, Tcte2, Safb, Rfx8, Wipi2, Cep170b, Rflnb, Rpl23, Fbxo33, Otud3, Slc15a2, Tfam, Ewsr1, Tial1, Hmgn3, Rpl13a, Rfx5, Top1mt, Nbas, Rasa2, Slc20a1, Zc3h6, Rnf20, Dock5,
Utp23, Plxnd1, Actb, Prn, 1810010H24Rik, Nucks1, Lsm7, Cdk5rap2, Dusp26, Mapk1, Dbil5, Abhd13, Dnlz, Spag5, Pfdn1, Sarnp, Sned1, Zpr1, Bag2, Ppil6, Cisd3, Ccdc137, Mkx, Rttn, Usp43,
Parp11, Sirt3, Srprb, Hbq1b, Dennd6a, Itprip, Glb1l3, Ttn, Gm29609, Prmt6, Zfp696, Tmprss13, E2f5, Zfp354a, Zc3h8, Wdr59, Dapk3, Gpaa1, Saxo6, Wdr25, Fbxl20, Hps6, Tradd, Myom3, Dzank1,
Siral2, Polr2g, Fignl1, Dhrs3, Nopchap1, Actr8, Senp2, Prpf18, Smim7, Elmod2, Vwa8, Traf2, D630036H23Rik, H2bc18, Snx13, Mrps11, Espl1, Phpt1, Nat2, Sart3, Zkscan3, Pate2, Hace1, Zfp759, Tfpt,
Nme1, Vac14, Foxp2, Pias2, Crtc2, Pptc7, Plpp1, Lyst, Surf6, Babam2, Baz1b, Fiz1, Cxcl10, Atn1, Scfd2, Plpp6, Slc25a28, Dock8, Cog4, Usp53, Polr3f, Ptprg, B3galnt2, Tc2n, Vps8,
Atp12a, Nsun4, Gpn1, Dcaf7, Fbxo16, Tmem216, Nkiras1, Sdr39u1, Upf3a, Bspry, Becn1, Gm29394, Cops7a, Frzb, Sytl4, Zfp148, Rpl35a, Zfp639, Mrpl45, Ppp2r3a, Ube2e2, Scaf4, Gnai3, Pnkp, Drc3,
Ubac1, Kat7, Mttp, Arl6ip4, Ccdc90b, Mbtps1, Jagn1, Tcerg1, Slc12a6, Glmn, Cxxc1, Ubfd1, Yaf2, Slc67a2, Mrpl20, Ntpcr, Mplkip, Tceal8, Mynn, Rad54b, Chek2, Ccdc47, Hoxa9, Iqcg, Ano9,
Lemd3, U2surp, Ptk2b, Fcho1, Gtf3c5, Ccdc125, Slc72a1, A630001G21Rik, Vit, Myo1b, Atp6v0e, Sult1a1, Poldip3, Manf, Rhbdf2, Afmid, Plekhm1, Slx4ip, Katna1, Dab2ip, Acer3, Cript, Chrdl2, Mcur1, Tubgcp5,
Btg1, Chst7, Lrcol1, Krit1, Arf5, Rgs2, Pum2, Maea, Igbp1, Nr2f1, Stox2, A330017A19Rik, H2ac6, Noazfp, Nudt8, Fbxo36, Cdc37, Dyrk1b, Plekhg5, Glul, Pkp3, Snrnp35, Mrrf, Plekhj1, Csnk1g2,
Spink2, Gm6658, Gm28042, Pik3ca, Cntrob, Sgsm2, Akip1, Nxt1, Pcyox1l, Phlpp1, Ndufs1, Cyb5d1, Fip1l1, Zfp712, Insl6, Ovol2, Sem1, Hsdl2, Atg4a, Rab10, H4c1, Mprip, Mims2, Usp46, Atg2a,
Eya3, Hes6, Apela, Tcea1, Atp5me, Ranbp10, Psenen, Tnni3, Prcc, Mycl, Hspa14, Slc44a1, Triap1, Vcp, Ndufa5, Xpot, Trim2, Ip6k1, Stard5, Dctpp1, Stx5a, Pvr, Rpgrip1, Hyou1, Krt7,
Tmem63b, Ninl, Ostc, Mapkapk2, Ntan1, Syngr4, Slc39a13, Abcg8, Arhgef37, Maff, Pomgnt1, Tnfrsf25, Sp4, Clba1, Cdr2, Gm26920, Ttpal, Atraid, Zzz3, Rpl22l1, Saxo4, Mcu, Mrpl50, Ube2i, Carnmt1,
Nipsnap3a, Mrtfa, Ubr1, Dop1a, Cep112, Hbegf, Pak1ip1, Pja2, Ube2v1, Gmeb2, Gramd2a, Maco1, Ap2s1, Mef2a, Sema3c, Ppfia3, Rpp38, Slc25a22, Phykpl, Trim14, Defb1, Med14, Spice1, Cdk1, Lnx1,
Hmox1, Tprn, Immp1l, Ndel1, Sdhc, Sash1, Ccdc150, Kantr, Actn3, Ndufb10, Anapc5, Zfp202, Nfx1, Bbs9, Krtcap3, Nup50, Rnase4, Cndp2, Ebna1bp2, Gng5, Gm20441, Ddx20, Pitrm1, Mcph1, Clec16a,
Mtx2, Mlph, Ankra2, Zfp961, Med31, Rps29, Zfp160, Cpsf2, Kbtbd3, 1810062G17Rik, Smndc1, Mrpl43, Trmt6, Uqcrh, Fen1, Acot1, Pkp4, Map3k3, Gm7489, Galnt18, Ngef, Lars1, Gcsh, Fzd7, Rpap2,
Txn2, Mfsd1, Bod1l, Mphosph9, Phxr2, Usp4, Diaph3, Rras, Xpo6, Kank4, Fadd, Ap2a2, Slc25a25, Inpp4a, Oat, C1d, Stx12, AU040320, C1ql1, Stxbp1, Dync1li2, Gpr37l1, Kcnip2, Ddx50, Dnm2,
Lhpp, Pknox1, Gapdhs, Per1, Thap1, Bcl2l14, Qrich1, Glt6d2, Tsc22d4, Gspt1, Mob3c, Rpl37, 1810065E05Rik, Plk1, Pex13, Miga1, Plcg1, Trim21, Preb, Sertad2, Rasa1, Fkbp11, Il17rd, Cplane1, Elmo2,
Ccr3, Alms1, Rbm6, Pik3c2g, Chd2, Mrps2, Atf3, Gjb3, Nkain1, Zfp691, Vkorc1l1, Fra10ac1, Rnf139, Xrcc3, Gle1, Arf4, Ublcp1, Ncbp2as2, Tmem45a, Mrpl44, N4bp3, Snrpb, Hoxd1, Hax1, Adat3,
Tbr1, Higd2a, Gale, Ly6e, Tfdp2, Cnot12, Arpc5, Pabir1, Nqo2, Ginm1, Tsen2, Sde2, Ppm1b, Bag4, Map2k7, Lancl2, Snx24, Tax1bp1, Mvp, Slc35a5, Rab3ip, Abhd11, Ddb1, Rbpjl, Gskip,
Tvp23b, Csrp1, Mnat1, P4hb, Or52m1, Upf2, Rps8, Snrnp70, Pfas, Usp14, Atg4d, Sec31a, Fgf9, Pes1, Fam13a, Rala, Odf2, Mindy1, Dtd1, Bloc1s4, Zfp408, Pcx, Coq4, Dld, Nudt6,
Necab2, Ccdc192, Ccz1, Stam2, Zfand3, Epha1, Tbc1d16, Setdb2, Stard10, Mterf3, Armc9, Qtman, Zfp664, Cisd1, Tcp11l2, Pdcd10, Nicn1, Gss, Scp2, Bcl3, Sbk1, Cct3, Mpzl3, Gtf3a, Tle3,
Cpn1, Bdh2, Ptges3, Nfyc, Ndufc2, Nxpe2, Dap3, Ttc4, Yy1, Tlcd5, Usp5, Anxa7, Vcpip1, Foxn3, Scpep1, Cdip1, Slc33a1, Cap1, Epha3, Dtwd1, Ndufa3, Birc3, Milr1, Rasd1, Map3k14,
Iars1, Vcpkmt, Ywhah, Atp6v0b, Trp53rka, Ssrp1, Tfg, Ndufaf2, Dhx8, Btg3, Siah1a, Pbld1, Nfatc2ip, Gemin6, Usp30, Nol11, Enah, Nfkb2, Plcxd2, A830005F24Rik, Uqcr11, Golga7, P4ha2, Bcdin3d, Zfp935,
Slfn2, Mgst3, Mrpl49, Ube3d, Zfc3h1, Rexo2, Rnf111, Cpox, Rab9, Mlxip, Cul5, Gtpbp2, Chchd7, Fdx2, Cldnd1, Hsd17b14, Hmg20b, Arhgap35, Chmp7, Fam187b, Tecpr1, Btf3l4, Gm21974, Pla2g4b, Rab8a,
Naa35, Slc68a1, Ttc16, Bcas2, Anxa4, Mrpl39, Zfyve19, Hpcal1, Hook1, Kif18b, Itch, Pcgf3, Cd82, Ddx51, Tnpo2, Pip5k1a, Fam168a, Klhl26, Scarb1, Eif2s3y, Fmn1, Plod2, Osbpl8, Rbfa, Dtnb,
Zdhhc21, Pcid2, Fam241b, Aarsd1, Tcf4, Uevld, Matcap1, Cct5, Mark3, Cptp, Rad23a, Litafd, Vps45, Tor2a, Hif3a, Mrps27, Arhgap12, Polr2b, Pla2g15, Pnpt1, Or52k2, Hipk4, Bicdl2, Megf8, Ogg1,
H2ac13, 2700049A03Rik, Vrk1, Tbc1d19, Axin2, Cars1, Arnt, Idh3g, Slc37a2, Fbxo46, Hmgxb3, Depdc5, Senp5, Dhx29, Ercc6l2, Cenpl, Armc1, Aak1, Upp2, Dlc1, Ube2n, Rfc1, Tgs1, Etv5, Prss28,
Atg10, Dab2, Ptrh1, Zfp184, E2f3, Acvr1, Srgap2, Pgm2l1, Ghr, Ddx17, Glb1l2, Aatf, Polr2i, Sdf4, Galt, Phf8, Ncbp1, Cramp1, Coa3, Zfp953, Avl9, Barhl1, Gm5148, Zbtb43, Ergic3,
Dusp5, Ubap2l, Cuedc2, Tlr5, Tpm1, Cfap97d1, Nomo1, Gdap2, Pstk, Zfp24, Elmo3, Cdc16, Lyrm9, Pgap2, Eef1akmt1, Pold3, Ptprf, Eml6, Clcc1, Fam241a, 2210016L21Rik, Smarcb1, Snapc5, Tomm6, Hsd17b10,
Ankrd24, Med22, Gm10190, Gem, Pnn, Fkbp1a, Ttc5, Dexi, Sh3kbp1, Dpp9, 4933427D14Rik, Vps51, Itpa, Fhip1b, Nod1, Cdkl1, Rab1a, Aco1, Srpk2, Atox1, Ythdf1, Fbxo8, Rbm15, Nutm1, Nup35,
Cep76, Bak1, Galnt2, Morc3, Gm19345, Golm2, Klhl35, Aass, Styk1, Rab11fip4, Ndufs7, Ccdc97, Stambp, Chtop, Lsm11, Rce1, Hipk2, Mospd2, Kif2a, Cwc15, Cic, Ece2, Prkra, Pold1, Psen2,
Usp31, 2610021A01Rik, Tox3, Asxl1, Otud5, Josd1, Plekha1, Clpp, Eif2b4, Tcta, Sema3b, Vamp1, Cd274, Scfd1, Tesmin, Tbkbp1, Echdc3, Klf15, Sf3b4, Cdkl2, Thumpd3, Ago3, Vapb, Ttc21b, Oard1,
Pkd2l2, Xndc1, Zfp457, Chchd5, Aknad1, Eftud2, Ptdss2, Ulk3, Sufu, Brf1, Ugt1a1, Ifnlr1, Ift56, Hsf2, Zfp609, Tmem218, Arpc4, Lmf1, Slc4a2, Klhdc7a, Ccdc34, Chd4, Nif3l1, 2510039O18Rik, Slamf9,
Gstt1, Limd1, Capn15, C2cd4b, Lims2, Usp20, Rin1, Acadsb, Wdr24, Dcaf4, Pyroxd2, Ankhd1, Pea15a, Tmem127, Bud23, Zfp703, Stxbp4, Slc37a4, Psmc4, Rufy3, Mettl27, Zfas1, Ptcd3, Mrpl52, Ddias,
Ppcdc, Zc3h7a, Tmem183a, Rbbp8nl, Fzd3, Dnajb4, Zfp653, Pierce2, Hmbox1, Eef1g, Trim28, Rab40c, Spaca6, Otoa, Mtfr1, Mepce, Pop5, Gstm6, Cdan1, Ippk, Nrf1, Ap1b1, Hs3st3a1, Tcaf2, Bbs10,
Hoxd4, Dennd1b, Mpp7, Jak1, Maoa, Arl14, Kansl2, Abracl, Uba1, Xirp1, Matr3, Zfp729a, Ube2l3, Coq3, Mettl5, Rundc1, Ovol1, Yif1b, Zfp976, Camsap2, Zkscan14, Cox8a, Nars2, Fam43a, Qsox2,
Elovl1, Rapgef1, Arhgap23, Tcim, Cyp2j13, Pigw, Hid1, Mims1, Cela2a, Elf5, Cgrrf1, Rita1, Snu13, Snai2, Mlh3, Dpysl2, Zfp950, Zfp750, Pdcd6, Gpc5, Vrk3, Rapgefl1, Ikzf3, Hacd2, Trub2,
Gchfr, Stx6, Rnpep, Afdn, Hspa4, Adh6a, Stx7, Atxn7, Syne4, 6430550D23Rik, Dnm1l, Zfp142, Klhl38, Ninj2, Dmac2, Btbd7, Mylip, Stom, Cers3, Exosc2, Pax6, Skic3, Commd5, Klhdc2, Sema3g,
Yy2, Nr1h5, Pex11b, Mypop, Wdsub1, Wasf1, Fbxo28, Lmna, Pitx3, Ndufaf7, Kif2c, Slitrk5, Frat1, Aurka, Cntnap2, Tmem69, Glrx, Map3k4, Ccdc134, Pde4d, Elp1, Fut8, Gm17581, Sting1, Adam10,
Gp5, Nfkb1, Plrg1, Ctsb, Golga3, Stk16, Klf5, Ccdc126, Tex30, Tmem131l, Cnot6l, Pex6, Atic, Slc10a5, Vps4a, Gpi1, Dusp10, Anapc11, Rbm46, Lsr, Pyroxd1, Mfap3, Styxl1, Rundc3a, Ube2v2,
Katnip, Lactb, Ulk4, Polr3a, Slc26a7, Cers6, Ufl1, Lrrc41, Taf1b, Malt1, Cdkn1b, Smad7, Rchy1, Timm9, Rsph9, Mga, Terf1, Wapl, Clec2d, Lpcat4, Nod2, Tfap2c, Exoc7, Snap29, Abl2,
Elk1, Rell1, Brpf1, Gpat4, Ncstn, Htra2, Dnajc13, Map9, Usp38, Api5, Gmpr, Casp9, Catsperd, Pde10a, Rnf185, Tbc1d20, Dhrs13, Mbtps2, Rad51, Tnfaip8l2, Usp16, Jade2, Agfg2, Trmo, Mpi,
Bicd2, Dctn2, Isoc2b, 4933430I17Rik, Ccdc61, Cilk1, Lcp2, Jph1, Emc4, Borcs8, Adgra3, Gabpa, Stk32c, Cyb561d1, Tank, Gprc5a, Afg1l, Mtrr, Skil, Ccar1, Dnajc16, Gm20489, Acads, Card14, Ak9,
Pls1, Sec61a1, Smim33, Habp4, Mrpl15, Slc28a2, Alg9, Esrra, Stk40, Ppp1r12a, Prss48, Rfx7, Gtf2ird2, Btbd2, Pus1, Anapc1, Hdac5, Haus8, Uggt2, Opn3, Gm49486, Thap11, Zfp62, Fhod3, Cfap298,
Cmc1, Epb41, Cmtr2, Rnf6, Ell3, Mfap1a, Psmg4, Abcc4, Ccdc28a, Flywch1, Tsc22d2, Shmt2, Skint8, Ttll4, Mlf2, Mrpl2, Ivns1abp, Pgap4, Eaf1, Cep97, Commd1b, Phactr2, Myg1, Mrpl13, Gm20458,
Cacybp, Sdccag8, Ppie, Pcolce, Slc39a1, Tia1, Niban2, Ncbp2, Atg7, Npdc1, Trappc13, Trim44, Zfp786, Wdr76, Pxmp4, Gm42878, Nt5c2, Hexim1, Ccdc148, R3hdm2, Lrp12, Rmdn1, Chchd1, Plac8, Stx2,
Ccdc78, Bckdha, Pdpk1, Nt5c3, Ppm1j, Rab17, Ostm1, Plcg2, Crkl, Trp53bp2, Ttll1, Brd10, Arpc3, Rab3il1, Coro2b, Zfp410, Prkdc, Mrpl28, Sf3b1, Gsta5, Fas, Zfp874b, Akt2, Tom1, Slc6a2,
Lce6a, Gm44503, H1f4, Epo, Slc60a1, Gtf2e1, Sharpin, Tfe3, Sdk1, Eif4h, Fdxr, Zfp369, Timm50, Gnl3l, Fam216a, Bin2, Mrpl10, Ssmem1, Cyb5d2, Mob1a, Slc35f5, Poln, Rps6ka1, Mfn1, Sema4d,
Ttc6, Ints8, Ercc5, Ppm1g, Tusc1, Gins4, Prkrip1, Bahcc1, Rmc1, Lpcat3, Cxcl13, Zc3h12d, Rpp30, Atp6v0a1, Cstf3, Gpx4, Cdc26, Ovca2, Dixdc1, Patl1, Eif3e, Msrb2, H2ac4, Ppm1f, Amfr,
Tlr12, Klhdc8a, Cnpy4, Rpl29, Stag1, Cdkn2d, Gfer, Pgs1, Gpr35, Bcl2l2, Enox2, Gtf2i, Casp6, Rps11, Ubxn2b, Gtpbp10, Myh11, Vasn, Ppfia4, Degs2, Pnliprp1, Stau1, Ssu72, Fanci, Cbx1,
Rgcc, Spindoc, Rnf38, Abca4, Kmo, Endog, Or5c1, Zfp273, Leprot, Mef2d, Kdelr1, Olr1, Slc30a1, Rccd1, Ypel5, Rprd2, Gga1, Exosc3, Apaf1, Igkv9-124, Pik3ap1, Plin2, Arhgef26, Ston1, Emc8,
Ddit3, Gbp7, Bcap31, Trim68, Gm7694, Zswim8, Lats2, Foxa3, Mgam, Clk1, Creld2, N4bp2, Asl, Patj, Ak1, Nedd4l, Zbtb39, Atp8b5, Scamp1, Psmd12, Tmub1, Psma4, Jmjd4, Ldhd, Clcn7,
Timm21, Dlgap1, Mfsd8, Psme3ip1, Epcam, Smco4, Hspa9, Krt23, Fam162a, Arel1, Psmd2, Wdpcp, Cdnf, Spata2, Morf4l2, Atp6v1c2, Rpl28, Tmem51, Il18r1, Med17, Tesk2, Gpr160, Zdhhc12, Lrrc8a, Fbxo9,
Mtfp1, Pcbp1, Frmd4a, Stip1, Rbm11, Etl4, Jag1, Idi1, Ptcd2, Uba52, Rplp2, Ube2f, Egr1, Nup205, Pikfyve, Nufip1, Elovl5, Zfp949, Slk, Apmap, Carm1, Trip10, Col4a6, Sptan1, Eva1c,
Gas2l1, Cutc, Slc5a9, Mastl, Gmcl1, Upf3b, Slc45a4, Tubb4b, Plaa, Rab27b, Acat1, Ttr, Mrps24, Ptdss1, Gatb, Pard6a, Yipf7, Usp19, Tmem170, Wfikkn2, Fam149a, Entpd7, Samd9l, Zfp715, Ptpa,
Mllt10, Dmbt1, Gadd45g, Plod3, Trim27, Ap2b1, Micos13, Sos1, Rhd, Tmem220, Dctn4, Bloc1s1, Nr1h2, Tyw3, Asf1a, Yap1, Lsm4, Nav2, Gjc2, Mrps34, Spata1, Fimp1, Tbc1d10a, Trmt9b, Adgre5,
Arhgef18, Praf2, Gtf2f1, Edem1, Fhit, Ankfy1, Slc4a1ap, Hcfc2, Ubtd1, Tpd52, Slc25a15, Ccnl2, Hadhb, Cd1d1, Trim46, Gata2, Hemk2, Urod, Hoxd9, Edf1, Ccdc180, Snx17, Man2b1, Lix1l, Ptms,
Wdr74, Esyt1, Gm1123, Mblac2, Prpf4b, Polr1c, Nek3, Ski, Coq9, Nans, Actr6, Fam32a, Snapin, Mphosph6, Frmd4b, Hs1bp3, Cyrib, Zfat, Ubp1, Mtpap, Tmx1, Ctso, Usp36, Lrrc47, Eif4g2,
Supt5, Mcoln1, Hnrnph3, Elac2, Dmac1, Id3, Atp8b2, Btbd8, Elavl1, Tmem238, Kbtbd4, Tmem138, Wdr11, Lrpap1, Itgb3bp, Pskh1, Ppp1r15a, Rps6ka3, Vmac, Tubgcp3, Zfp267, Dpy30, Ptpn1, Flvcr2, Galnt17,
Ip6k2, Tsku, Cd300ld3, Uqcc1, Cdca3, Rbm5, Gfm2, Ran, Pfkl, Aadacl4fm4, Chchd4, Ccnl1, Mfsd2a, Guk1, Paip2b, Snrpa, Unc45a, Gm42957, Ndufa1, Bad, Rad51ap1, Ciart, Kcnq1, Suclg1, Trim23,
Szt2, Zfp120, Sema6a, Fbxo47, Cyp2b19, Capn13, Ptger3, Ccdc107, Ggps1, Rabif, Vstm5, Eed, Pdp1, Paxip1, Pllp, Arfrp1, Pick1, Irf1, Foxm1, Rnf126, Sesn2, Rnf25, Rnps1, Tram2, Nr4a3,
Ints1, Zfp1, Trps1, Romo1, Gcdh, R3hcc1, Frmd7, Map1lc3b, Mrps7, Vps28, Atp5mj, Nudt22, Zfp644, Wars1, Lsm1, Htatsf1, Igsf6, Tmem139, Wasf2, Slc29a3, D830039M14Rik, Cpm, Exosc4, Nudt9, Snx16,
Rnf166, Knop1, Ighmbp2, Ythdf3, Pank1, Rnaseh2c, Polr3b, Ldlrad3, Ccdc57, Coq2, Suco, Sox9, Rnft2, Abca8b, Rpl14, Calm1, Zc3h13, Fntb, Cdk2, Wdhd1, Mlkl, Unc13a, Cdk10, Mt3, Dnaaf6,
Il2rg, Ddx3y, Ywhab, Diaph1, Ctr9, Acox1, Nphp1, Xrcc2, Mettl21a, Zfp260, Nol10, Araf, Arf6, Tomm40l, Sap30, Pan3, Erbb3, Zkscan16, Selp, Anks3, Slc10a7, Fbxo24, Endov, U2af2, Itprid2,
Cyp4f13, Mdh2, Lrp1, Zscan12, Ier2, Dpy19l4, Hnrnpa2b1, Mrm2, Pdss1, Tnfaip1, Oas1c, Clock, Slc9a5, Agmo, Kdm5b, Dhodh, Kctd3, Col1a1, Zfp85, C8g, Slc25a30, Fam98a, Tomm34, Nol8, Pcmt1,
Cdc42ep2, Pus3, Cd151, Lancl1, Mutyh, Zfp729b, Sh3gl1, Pbx1, Wnk1, BC025920, Pin4, Vil1, Ccnq, Oxa1l, Cd2bp2, Rad18, Xrcc1, Slc11a2, Ik, Mrps6, Dnajb9, Adat1, Plpbp, Mecp2, Timp4,
Mrpl55, Gpatch2, Myo6, Bag5, Cav2, Ppp1r7, Cttn, Etv3, Snx30, Rab2b, Klhl7, Mrpl36, Tango6, Etfb, Tamm41, Polr2k, Zfpm1, Adi1, Meaf6, Ptk2, Psmb1, Trappc2, Gm26938, Tnfrsf1a, Smu1,
Fgl1, Oga, Psmc1, Lipa, Slc39a8, Shmt1, Ap4e1, Ephb4, Adamts1, Jun, Tedc2, Spink10, Zfp810, Xrcc4, Itm2c, Spcs3, Kcmf1, Rars1, Mrpl33, Plxnb3, Kmt2a, Tjap1, Map3k7, Ino80e, Ggnbp1,
Smg6, Phip, Serpine1, Cks1b, Gja1, Ddx59, Prim1, Cct2, Zfp385b, Nfe2l1, Mcmbp, Cracr2b, Hs3st3b1, Gxylt1, Csde1, Il11ra1, Cep78, Gal3st4, A730015C16Rik, Adamts17, Ccdc92, Zfp26, Ftl1, Gga3, Gen1,
Mkrn2, Eif1ax, Dennd6b, Phkg1, Gm11168, Rpl12, Pmm1, Limch1, Prr5l, H3c2, Rfxap, Ensa, Arfip2, Ank1, Tirap, Tmem198, Zfp324, Larp1, Dctn1, Gpalpp1, Adam17, Ugp2, Jrkl, Tex15, Atf5,
Limd2, Pdcl3, Cpsf1, Trmt1, Eif6, Hyal3, Lrp10, Greb1, Phrf1, Sgk1, Supt16, Srp68, Cd47, Cep120, Card6, Piezo2, Coa4, Uqcc5, Kyat1, Gfm1, Rpl3, Fam3a, Eps15, Ache, Tmem109,
Myo9a, Lgals4, Flot2, Txk, Brd8, Vcf1, Ufm1, 2810021J22Rik, Elf1, Cnot1, Tanc1
